Hydrogenobacter thermophilus TK-6: curated Gene Ontology annotations
Source: UniProt-GOA
Evidence codes: EXP inferred from experiment; IGC genomic context; ISS sequence or structural similarity

sulfur oxidation (biological process, GO:0019417)
- soxA1 (L-cysteine S-thiosulfotransferase subunit SoxA): involved in, IGC PMID:20378963
- soxA2 (L-cysteine S-thiosulfotransferase subunit SoxA): involved in, IGC PMID:20378963

2-oxoglutarate carboxylase activity (molecular function, GO:0034029)
- cfiA (2-oxoglutarate carboxylase large subunit): enables, EXP PMID:17076668
- cfiB (2-oxoglutarate carboxylase small subunit): enables, EXP PMID:17076668

electron transfer activity (molecular function, GO:0009055)
- soxA1: enables, IGC PMID:20378963
- soxA2: enables, IGC PMID:20378963

oxidoreductase activity (molecular function, GO:0016491)
- soxA1: enables, IGC PMID:20378963
- soxA2: enables, IGC PMID:20378963

oxidoreductase activity, acting on a sulfur group of donors, cytochrome as acceptor (molecular function, GO:0016669)
- soxA1: enables, IGC PMID:20378963
- soxA2: enables, IGC PMID:20378963

periplasmic space (cellular component, GO:0042597)
- soxA1: located in, ISS
- soxA2: located in, ISS
